2-alkenal reductase [NAD(P)H] activity
Danio rerio, Gene Ontology annotations

Catalysis of the reaction: n-alkanal + NAD(P)+ = alk-2-enal + NAD(P)H + H+.

Identifier: GO:0032440
Synonyms: 2-alkenal reductase [NAD(P)+] activity
Parent terms: is a oxidoreductase activity, acting on the CH-CH group of donors, NAD or NADP as acceptor
Aspect: molecular function
Evidence codes: IEA electronic annotation

Genes annotated directly (1):
- ptgr1.2 (prostaglandin reductase 1, tandem duplicate 2): enables, IEA
